Organism: Mus musculus
Source: RegNetwork

Targets (730):
Tgoln2, Tnrc6b, Pick1, Tor1b, Zfp710, Omg, Scn2a, Rnf5, Gm5784, Dnd1, Pmch, Trappc3, Morc2a, Plekhg3, Adcyap1r1, Ubl3, Hp1bp3, Zfc3h1, Terf2, Trim66, Cxcl12, Rbl1, Hdac9, Invs, Lrrc1,
Esrrg, Npcd, Pik3cb, Espn, Nhsl3, Cxxc5, Tspan17, Psmd11, Celf1, Itpr3, Ciita, Kat7, Rad54l2, Plxnb1, Celf2, Cnot2, Fkbp5, Rbms2, Csf1, Nacc2, Fbxo41, Bcl11b, Polg, Bdkrb1, Sh3bp1,
Ttc39b, Gsdma, Map2k4, Scp2d1, Cimap1c, Sft2d2, Myrf, Ing1, 1700102P08Rik, Trpc2, Kif21b, Tmprss13, Tcn2, Mll2, Gna13, Arhgef19, Cnnm3, Slc7a2, Ch25h, Esam, Eif5b, Scn10a, Dctn3, Abl2, Zfand3,
Smarcc1, Ky, Vgll1, Ing4, Bace1, Ncstn, Usp54, Naa50, Eif4g1, Dgkz, Rcc2, Thsd7a, Qtman, Kcnd3, Kpna1, Suv39h1, Tbc1d24, Rfx7, Rnf152, Zfp518b, Emd, Cdk13, Pdap1, Marchf6, Rab11fip1,
Eppin, Mettl8, Apobec2, Dagla, Mapk4, Naa30, Snx12, Acsl1, Kbtbd2, Gnai2, Naa15, Dhdds, Slc30a1, Creb1, A930011G23Rik, Cacna1i, Bckdk, Slco5a1, Kif1b, Pim1, Marveld1, 5930403N24Rik, Ip6k1, Sez6l2, Gpm6b,
Xylt2, Larp1, Capn5, Fezf1, Pheta2, Spcs2, Rrp1b, Taf8, Rpia, Adam15, Skap2, Nalf1, Cbx5, Mb21d2, Armh3, Dnaaf8, Icmt, Reep1, Usf2, Igdcc3, Ascl2, Mpp3, Brpf3, Peli3, Baz2a,
Dapk1, Setd5, Zic1, Ceacam1, Mapk1ip1l, Mapk8, Trim46, Ppm1a, Kcnc4, Prrc2b, Myo1c, Taf15, Tgfa, Ppp2r2b, Acap2, Kansl1, Add1, Ndc1, Wnt2b, Tmem201, Pcdh7, Tmem97, Cul2, Rtn2, Lmod1,
Dnmt3l, Wnt3, Arf5, Krt12, Pon2, Manf, Cd164l2, Actr1a, Pard6g, Nomo1, Taok1, Shisa6, Ppme1, Tacc1, Pitpna, Ywhaz, Kif5a, Slc36a1, Sdad1, Slc25a11, Zfand6, Xpc, Psat1, Jade2, Irs1,
Dclk1, Neo1, D430041D05Rik, Rex1bd, Rubcn, Wapl, Twf1, Taco1, Rassf5, Vapb, Pik3r3, Slc8a1, Ltbp3, Fbxl14, Bacc1, Sigmar1, Svbp, Arhgef10l, Pappa, Pld2, Dapp1, Cluh, Cdk6, Ssbp3, Phaf1,
Fzd7, Mthfr, Hoxc9, Foxp2, Retreg2, Acvrl1, Otud4, Scgn, Tmem268, Mlec, Vegfb, Kifc3, Erc2, Mmp24, Scara3, Ube2v1, Usp49, Thap12, Adora2a, B3glct, Lonrf2, Nuak1, Lsm11, Cdc42se2, Itsn1,
Zbtb8b, Foxm1, Dolpp1, Zfp346, Trit1, Psmf1, Dyrk1b, Grin1, Zfp276, Ppp2r5c, Hsd17b8, Plpp3, Srrm4, Vasn, Itm2a, Trps1, Parp16, Rps6ka2, Clasp1, Nudt15, Wdr82, Pum1, Tbc1d22b, Nfatc3, Cwf19l1,
Mapk7, Pcbp2, Cpne3, Tmem161b, Slc23a2, Bcat2, Fbxw17, M6pr, Rassf8, Spag11b, Cenpo, Ube2r2, Fndc5, Pfkfb3, Col12a1, Me3, Zscan12, Sptbn2, Srgap3, Vps11, Ralgapb, Lrrc15, Accsl, Map6, Rpgr,
Atp5mc3, Peg10, Krt5, Septin3, Pter, Mapre1, Rbm33, Dock9, Zbtb10, Lrrc28, Tmem178b, Cdh11, Irgq, Fbxl20, Bcl9l, Foxj3, Ldoc1, Adam23, Jazf1, Arhgap33os, Fbxo3, Kcna1, Galnt7, Srpk2, G3bp1,
Acaa2, Cbl, Btaf1, Arhgef12, Krt23, Esrra, Eda, Vamp1, Myoz1, BC029214, Cd59b, Mink1, Fgf14, Tspan9, Pafah1b1, Pank1, Fign, Nudt7, Sar1a, Traf3, Sema6d, Pld3, Cd247, Ctnnb1, Pou4f2,
Calu, Cmtm6, Fgfr1, Pafah1b2, Ift54, Ltf, Gas7, Frs3, Caprin1, Zbtb16, Dctd, Klhl18, Rnf44, Rap2b, Chmp4b, Arhgef9, Cpne2, Wbp11, Rgma, Crtac1, Otub1, Slc50a1, Usp18, Fads3, Itch,
Galnt18, Tmem63c, Srsf1, Arhgap31, Rapgefl1, Tubb5, Gas2l3, Atp1b3, Nbl1, Tle3, Arl2, Afmid, Runx1t1, Rgp1, Nckap5l, Kcnc1, Crtc2, Ldha, Tmem248, Mrc2, BC003331, Nfkb1, Dtna, Usp19, Celsr2,
Arpp21, Zbtb39, Alkbh5, Nkx2-5, Atxn7l1, Itgb3bp, Fam53c, Pianp, Tet3, Usp2, Tpd52, Stimate, Hnrnpu, Slc2a1, Ppp1r3f, Slc4a4, Hnrnpul2, Phc2, Rtl8a, Snd1, Nucks1, Sall1, Kcnj10, Ccdc22, Smg7,
Arvcf, Scn3a, Hoxd4, Crkl, Cacul1, Rufy3, Lipg, Cdk16, Nfic, Tbl1xr1, Sars1, Zfyve28, Tppp3, Ctsb, Nefl, Pdrg1, Trim44, 5430421N21Rik, Txlng, Ptprj, Leprotl1, Megf11, Qki, Ankrd40, Sulf1,
Plk2, Pigb, Hdgf, Tmcc3, Copz1, Pramel17, Arpc5l, Susd6, Ammecr1l, Dot1l, Cadm1, Atl2, Atp6v0a1, Egfl8, Pm20d1, Camk2g, Cdc42se1, Baz2b, Rc3h1, Tbc1d10b, Spata2, Paqr8, Nrbp1, Itgb4, Ywhab,
Tmem239, Slc6a6, Nckipsd, Ypel4, Dctn2, Kif17, Defb19, Pptc7, Xbp1, Rnf41, Sec24c, Ptpn23, Kansl3, Arhgap26, Shank3, Acly, Ca7, AU019823, Tle4, Lhx6, Slc16a3, Hand1, Pgf, Gpr85, Map2,
Snx18, Dync2li1, Cct7, Nras, Extl2, Il17rd, Mrps28, Slc22a17, Ift122, Nufip2, Slc43a2, Yaf2, Hmg20a, Nrarp, Cpeb2, Dennd2b, Emx1, Ppp2r1b, Hook2, Ttc24, Mark2, Thtpa, Ptgfrn, Fcgrt, Senp2,
Cnot9, Rapgef1, Cgn, Vipas39, Etv1, Zbtb41, Necab3, Cry2, Chic2, Clcn1, Clpsl2, Kalrn, Akt3, Tmem127, Vrtn, Ass1, Ercc1, Brpf1, Agap2, Diaph1, Pde10a, Proser1, Tmem101, Capza1, Tab3,
Camta1, Shisal1, Ppp2cb, Txnrd3, Myo18a, Tesmin, Rcsd1, Rtl8b, Enox2, Gramd2b, Zbtb9, Zfp219, AU022751, Dcaf5, Trim33, Dio3, Med19, Nrxn3, Septin4, Atp2a2, Gnal, Nmb, Nptxr, Ube2z, Chchd5,
Myrip, Hipk1, Asb11, Usp46, Inpp5j, Tmem33, Tgoln1, Nsd1, Add2, Limk2, Bcl2, Csnk1g2, Bcl11a, Trim21, Eml1, Rab14, Timp2, Hapstr1, L1cam, Bcl2l11, Tfap2c, Ecel1, Mtm1, Umod, Myt1l,
Get3, Cdip1, Wdr13, Ankrd52, Slc30a10, Ilf3, Yipf3, Ndufa2, Mllt10, Tef, Ercc2, Lrch3, Pgrmc2, Luzp1, Tspan15, Tmem198, Ncf2, Lrp5, Ipo11, Jmjd8, Klc4, Uggt1, Wdtc1, Dek, Tmprss6,
Micu1, Sorcs1, Uggt2, Pla2g10, Il24, Cpsf4, Atxn1l, Dcbld1, Phlpp2, Irf1, Trip10, Cdc42bpb, BC037034, Dynll2, Plxna2, Ubap2l, Zbtb20, Ly6h, Bcl7c, Ly6c2, Nherf2, Pkdcc, Tub, Elapor2, Znrf1,
Bpifb2, Thrap3, Ttll4, Tanc2, Cyb5rl, Wnk1, Lin7c, Taz, Lratd2, Nags, Dok4, Ccl19, Hagh, Rtf1, Kpna3, Nme6, Clic4, Hmgn3, Ezh1, Med22, Phlda2, Rexo1, Edc4, Trim28, Ap5s1,
Ntrk2, Klc2, Lrp8, Psg29, Katnb1, Smarcd1, Hs2st1, Sall4, Gpd1, Pcnx1, Rhou, Mobp, Pde4dip, Cd200r2, Irf2bp1, Ttl, Epc1, Tbc1d4, Prr14l, Errfi1, Atxn2, Zfp142, Rab4b, Gcc2, Dbndd2,
Fgf16, Plagl2, Myadm, Camk2d, Cpd, Ahsa1, Ly6c1, Gpr156, Uimc1, Fchsd1, Psmg2, Nfatc2, Phf6, Pcbp4, Aar2, Cyb561d2, Tardbp, Ptpn1, 6430548M08Rik, Unc5a, Chtf8, Zfp335, Rab8b, Gadl1, Pank2,
Tmed8, Aph1b, Socs7, Abr, Pcdh20

Regulator: mmu-miR-214-3p
